Set: Acetic acid
Species: Homo sapiens
Database: Harmonizome dataset HMDB Metabolites of Enzymes
Description: A simple monocarboxylic acid containing two carbons. (Chemical Entities of Biological Interest Ontology, CHEBI_15366)
Link: http://www.hmdb.ca/metabolites/HMDB00042
Set type: metabolite
Association: protein-metabolite associations by manual literature curation
Measurement: association by literature curation

Genes (39):
- ACHE (acetylcholinesterase (Yt blood group))
- ACOT12 (acyl-CoA thioesterase 12)
- ACSS1 (acyl-CoA synthetase short chain family member 1)
- ACSS2 (acyl-CoA synthetase short chain family member 2)
- ACSS3 (acyl-CoA synthetase short chain family member 3)
- ACY1 (aminoacylase 1)
- ACY3 (aminoacylase 3)
- ACYP1 (acylphosphatase 1)
- ACYP2 (acylphosphatase 2)
- ALDH1A3 (aldehyde dehydrogenase 1 family member A3)
- ALDH1B1 (aldehyde dehydrogenase 1 family member B1)
- ALDH2 (aldehyde dehydrogenase 2 family member)
- ALDH3A1 (aldehyde dehydrogenase 3 family member A1)
- ALDH3A2 (aldehyde dehydrogenase 3 family member A2)
- ALDH3B1 (aldehyde dehydrogenase 3 family member B1)
- ALDH3B2 (aldehyde dehydrogenase 3 family member B2)
- ALDH7A1 (aldehyde dehydrogenase 7 family member A1)
- ALDH9A1 (aldehyde dehydrogenase 9 family member A1)
- AMDHD2 (amidohydrolase domain containing 2)
- ASPA (aspartoacylase)
- ASPG (asparaginase)
- CES1 (carboxylesterase 1)
- CES2 (carboxylesterase 2)
- CLYBL (citramalyl-CoA lyase)
- CYP17A1 (cytochrome P450 family 17 subfamily A member 1)
- ESD (esterase D)
- HMGCL (3-hydroxy-3-methylglutaryl-CoA lyase)
- PAFAH1B1 (platelet activating factor acetylhydrolase 1b regulatory subunit 1)
- PAFAH1B2 (platelet activating factor acetylhydrolase 1b catalytic subunit 2)
- PAFAH1B3 (platelet activating factor acetylhydrolase 1b catalytic subunit 3)
- PAFAH2 (platelet activating factor acetylhydrolase 2)
- PIGL (phosphatidylinositol glycan anchor biosynthesis class L)
- PLA2G7 (phospholipase A2 group VII)
- PON1 (paraoxonase 1)
- PON2 (paraoxonase 2)
- PON3 (paraoxonase 3)
- SIAE (sialic acid acetylesterase)
- SLC16A1 (solute carrier family 16 member 1)
- SLCO2B1 (solute carrier organic anion transporter family member 2B1)
